# positive regulation of attachment of mitotic spindle microtubules to kinetochore

Organism: Danio rerio
Source: Gene Ontology annotations
Aspect: biological process
Evidence codes: ISS sequence or structural similarity

Any process that activates or increases the frequency, rate or extent of attachment of spindle microtubules to kinetochore involved in mitotic sister chromatid segregation.

Genes annotated directly (1):
- kat2b (lysine acetyltransferase 2B): involved in, ISS

Identifier: GO:1902425
Synonyms: positive regulation of attachment of spindle microtubules to kinetochore involved in mitosis; positive regulation of attachment of spindle microtubules to kinetochore involved in mitotic sister chromatid segregation; positive regulation of attachment of spindle microtubules to mitotic chromosome; up regulation of attachment of spindle microtubules to kinetochore involved in mitosis; up regulation of attachment of spindle microtubules to kinetochore involved in mitotic sister chromatid segregation; up regulation of attachment of spindle microtubules to mitotic chromosome
Parent terms: is a positive regulation of attachment of spindle microtubules to kinetochore; is a regulation of attachment of mitotic spindle microtubules to kinetochore
Regulates: positively regulates attachment of mitotic spindle microtubules to kinetochore
